Organism: Rattus norvegicus
Source: Alliance of Genome Resources disease annotations
Evidence codes: IEA electronic annotation

Associated genes (3):
- Iqsec1 (IQ motif and Sec7 domain ArfGEF 1): implicated via orthology, IEA based on IQSEC1 (Hsa), Iqsec (Dme)
- Iqsec2 (IQ motif and Sec7 domain ArfGEF 2): implicated via orthology, IEA based on Iqsec (Dme)
- Iqsec3 (IQ motif and Sec7 domain ArfGEF 3): implicated via orthology, IEA based on Iqsec (Dme)

Disease: intellectual developmental disorder with short stature and behavioral abnormalities
A syndrome characterized by intellectual disability, global developmental delay, short stature, aphasia, and hypotonia that has material basis in homozygous or compound heterozygous mutation in the IQSEC1 gene on chromosome 3p25.2-p25.1.
Identifier: DOID:0111674
Synonyms: IDDSSBA
Parent terms: is a autosomal recessive disease; is a intellectual disability; is a syndrome; is a Dwarfism
